# cellular response to growth factor stimulus (GO:0071363)

Organism: Homo sapiens
Source: miEAA, GO Annotations indirect mature

microRNAs (711):
hsa-let-7a-3p, hsa-let-7a-5p, hsa-let-7b-3p, hsa-let-7b-5p, hsa-let-7c-5p, hsa-let-7d-5p, hsa-let-7e-5p, hsa-let-7f-1-3p, hsa-let-7f-2-3p, hsa-let-7f-5p, hsa-let-7g-5p, hsa-let-7i-5p, hsa-miR-1-3p, hsa-miR-100-3p, hsa-miR-100-5p, hsa-miR-101-3p, hsa-miR-103a-2-5p, hsa-miR-103a-3p, hsa-miR-106a-5p, hsa-miR-106b-3p, hsa-miR-106b-5p, hsa-miR-107, hsa-miR-10a-5p, hsa-miR-10b-5p, hsa-miR-1180-3p,
hsa-miR-1185-1-3p, hsa-miR-1185-2-3p, hsa-miR-1197, hsa-miR-1200, hsa-miR-1207-3p, hsa-miR-122-5p, hsa-miR-1224-5p, hsa-miR-1226-3p, hsa-miR-1226-5p, hsa-miR-1229-3p, hsa-miR-122b-5p, hsa-miR-1237-3p, hsa-miR-1237-5p, hsa-miR-124-3p, hsa-miR-1245b-3p, hsa-miR-1247-3p, hsa-miR-1253, hsa-miR-125a-5p, hsa-miR-125b-1-3p, hsa-miR-125b-5p, hsa-miR-126-3p, hsa-miR-1260b, hsa-miR-1264, hsa-miR-127-3p, hsa-miR-1271-3p,
hsa-miR-1276, hsa-miR-1277-5p, hsa-miR-128-1-5p, hsa-miR-128-2-5p, hsa-miR-128-3p, hsa-miR-1281, hsa-miR-1283, hsa-miR-1285-3p, hsa-miR-129-5p, hsa-miR-1296-5p, hsa-miR-1297, hsa-miR-1301-3p, hsa-miR-1304-3p, hsa-miR-1304-5p, hsa-miR-130a-3p, hsa-miR-130b-3p, hsa-miR-132-3p, hsa-miR-1321, hsa-miR-133a-3p, hsa-miR-133b, hsa-miR-134-3p, hsa-miR-134-5p, hsa-miR-1343-3p, hsa-miR-1343-5p, hsa-miR-135a-5p,
hsa-miR-135b-5p, hsa-miR-137-3p, hsa-miR-138-2-3p, hsa-miR-139-3p, hsa-miR-140-3p, hsa-miR-140-5p, hsa-miR-141-3p, hsa-miR-142-3p, hsa-miR-142-5p, hsa-miR-143-3p, hsa-miR-145-5p, hsa-miR-1468-3p, hsa-miR-146a-3p, hsa-miR-146a-5p, hsa-miR-146b-3p, hsa-miR-146b-5p, hsa-miR-147a, hsa-miR-148a-3p, hsa-miR-148b-3p, hsa-miR-150-3p, hsa-miR-150-5p, hsa-miR-152-3p, hsa-miR-153-3p, hsa-miR-155-3p, hsa-miR-155-5p,
hsa-miR-15a-5p, hsa-miR-15b-5p, hsa-miR-16-5p, hsa-miR-17-5p, hsa-miR-181a-5p, hsa-miR-181b-5p, hsa-miR-181c-5p, hsa-miR-181d-5p, hsa-miR-182-3p, hsa-miR-182-5p, hsa-miR-1827, hsa-miR-183-3p, hsa-miR-183-5p, hsa-miR-184, hsa-miR-186-5p, hsa-miR-18a-5p, hsa-miR-1909-3p, hsa-miR-190a-3p, hsa-miR-1910-3p, hsa-miR-1914-3p, hsa-miR-1915-3p, hsa-miR-192-5p, hsa-miR-193a-3p, hsa-miR-193a-5p, hsa-miR-194-5p,
hsa-miR-195-5p, hsa-miR-196a-5p, hsa-miR-196b-5p, hsa-miR-197-3p, hsa-miR-1972, hsa-miR-1976, hsa-miR-199a-5p, hsa-miR-199b-5p, hsa-miR-19a-3p, hsa-miR-19b-3p, hsa-miR-200a-3p, hsa-miR-200a-5p, hsa-miR-200b-3p, hsa-miR-200c-3p, hsa-miR-202-5p, hsa-miR-203a-3p, hsa-miR-204-3p, hsa-miR-204-5p, hsa-miR-205-5p, hsa-miR-2054, hsa-miR-206, hsa-miR-20a-5p, hsa-miR-20b-5p, hsa-miR-21-5p, hsa-miR-210-3p,
hsa-miR-211-3p, hsa-miR-211-5p, hsa-miR-2113, hsa-miR-2116-5p, hsa-miR-214-3p, hsa-miR-215-5p, hsa-miR-216a-3p, hsa-miR-216a-5p, hsa-miR-218-5p, hsa-miR-22-3p, hsa-miR-22-5p, hsa-miR-221-3p, hsa-miR-223-5p, hsa-miR-2278, hsa-miR-23a-5p, hsa-miR-23b-3p, hsa-miR-23b-5p, hsa-miR-24-3p, hsa-miR-25-3p, hsa-miR-2682-5p, hsa-miR-26a-5p, hsa-miR-26b-5p, hsa-miR-27a-3p, hsa-miR-27a-5p, hsa-miR-27b-3p,
hsa-miR-28-3p, hsa-miR-28-5p, hsa-miR-296-3p, hsa-miR-296-5p, hsa-miR-297, hsa-miR-29a-3p, hsa-miR-29a-5p, hsa-miR-29b-1-5p, hsa-miR-29b-3p, hsa-miR-29c-3p, hsa-miR-300, hsa-miR-301a-3p, hsa-miR-301a-5p, hsa-miR-301b-3p, hsa-miR-301b-5p, hsa-miR-302b-3p, hsa-miR-302b-5p, hsa-miR-302c-3p, hsa-miR-302c-5p, hsa-miR-302d-3p, hsa-miR-302d-5p, hsa-miR-302f, hsa-miR-3065-5p, hsa-miR-30a-5p, hsa-miR-30b-5p,
hsa-miR-30c-2-3p, hsa-miR-30c-5p, hsa-miR-30d-5p, hsa-miR-30e-5p, hsa-miR-3116, hsa-miR-3120-5p, hsa-miR-3121-3p, hsa-miR-3122, hsa-miR-3125, hsa-miR-3127-3p, hsa-miR-3127-5p, hsa-miR-3133, hsa-miR-3140-3p, hsa-miR-3144-3p, hsa-miR-3150a-3p, hsa-miR-3153, hsa-miR-3156-5p, hsa-miR-3161, hsa-miR-3162-3p, hsa-miR-3175, hsa-miR-3179, hsa-miR-3184-5p, hsa-miR-3187-5p, hsa-miR-3192-3p, hsa-miR-32-5p,
hsa-miR-3200-5p, hsa-miR-3202, hsa-miR-320a-3p, hsa-miR-323a-3p, hsa-miR-323b-5p, hsa-miR-324-3p, hsa-miR-324-5p, hsa-miR-326, hsa-miR-328-3p, hsa-miR-328-5p, hsa-miR-329-5p, hsa-miR-330-3p, hsa-miR-331-3p, hsa-miR-335-3p, hsa-miR-335-5p, hsa-miR-338-3p, hsa-miR-33a-3p, hsa-miR-342-3p, hsa-miR-34a-3p, hsa-miR-34a-5p, hsa-miR-34b-5p, hsa-miR-34c-3p, hsa-miR-34c-5p, hsa-miR-3529-5p, hsa-miR-3609,
hsa-miR-361-3p, hsa-miR-3615, hsa-miR-3616-5p, hsa-miR-362-5p, hsa-miR-3622a-5p, hsa-miR-3622b-5p, hsa-miR-363-3p, hsa-miR-363-5p, hsa-miR-365a-3p, hsa-miR-3666, hsa-miR-3667-3p, hsa-miR-367-3p, hsa-miR-3680-3p, hsa-miR-3681-3p, hsa-miR-3682-5p, hsa-miR-3685, hsa-miR-3688-5p, hsa-miR-3689d, hsa-miR-369-3p, hsa-miR-370-3p, hsa-miR-371a-5p, hsa-miR-371b-5p, hsa-miR-372-3p, hsa-miR-372-5p, hsa-miR-373-3p,
hsa-miR-373-5p, hsa-miR-374a-5p, hsa-miR-374b-5p, hsa-miR-375-3p, hsa-miR-376a-3p, hsa-miR-376a-5p, hsa-miR-376b-3p, hsa-miR-376c-3p, hsa-miR-377-5p, hsa-miR-378g, hsa-miR-379-5p, hsa-miR-381-3p, hsa-miR-384, hsa-miR-3911, hsa-miR-3916, hsa-miR-3920, hsa-miR-3921, hsa-miR-3927-3p, hsa-miR-3973, hsa-miR-3978, hsa-miR-409-3p, hsa-miR-412-3p, hsa-miR-423-5p, hsa-miR-424-5p, hsa-miR-4255,
hsa-miR-4263, hsa-miR-4266, hsa-miR-4269, hsa-miR-4270, hsa-miR-4273, hsa-miR-4275, hsa-miR-4279, hsa-miR-4282, hsa-miR-429, hsa-miR-4292, hsa-miR-4295, hsa-miR-431-5p, hsa-miR-4310, hsa-miR-4311, hsa-miR-4315, hsa-miR-4316, hsa-miR-4324, hsa-miR-4326, hsa-miR-4328, hsa-miR-4427, hsa-miR-4436a, hsa-miR-4438, hsa-miR-4441, hsa-miR-4451, hsa-miR-4458,
hsa-miR-4464, hsa-miR-4465, hsa-miR-4474-3p, hsa-miR-4479, hsa-miR-448, hsa-miR-4480, hsa-miR-4485-5p, hsa-miR-4486, hsa-miR-4488, hsa-miR-449a, hsa-miR-449b-5p, hsa-miR-449c-5p, hsa-miR-4500, hsa-miR-4505, hsa-miR-4506, hsa-miR-450b-3p, hsa-miR-4514, hsa-miR-451a, hsa-miR-451b, hsa-miR-452-5p, hsa-miR-4521, hsa-miR-4533, hsa-miR-454-3p, hsa-miR-455-3p, hsa-miR-455-5p,
hsa-miR-4638-3p, hsa-miR-4639-3p, hsa-miR-4640-5p, hsa-miR-4643, hsa-miR-4646-5p, hsa-miR-4649-3p, hsa-miR-4650-5p, hsa-miR-4653-5p, hsa-miR-4659a-3p, hsa-miR-4659b-3p, hsa-miR-466, hsa-miR-4666a-3p, hsa-miR-4667-5p, hsa-miR-4668-3p, hsa-miR-4668-5p, hsa-miR-4671-3p, hsa-miR-4676-3p, hsa-miR-4676-5p, hsa-miR-4677-5p, hsa-miR-4680-3p, hsa-miR-4684-5p, hsa-miR-4690-5p, hsa-miR-4691-5p, hsa-miR-4692, hsa-miR-4693-5p,
hsa-miR-4695-3p, hsa-miR-4695-5p, hsa-miR-4697-5p, hsa-miR-4698, hsa-miR-4699-3p, hsa-miR-4700-5p, hsa-miR-4705, hsa-miR-4708-5p, hsa-miR-4709-3p, hsa-miR-4710, hsa-miR-4712-5p, hsa-miR-4713-3p, hsa-miR-4716-3p, hsa-miR-4716-5p, hsa-miR-4722-3p, hsa-miR-4724-5p, hsa-miR-4726-3p, hsa-miR-4726-5p, hsa-miR-4731-5p, hsa-miR-4732-5p, hsa-miR-4739, hsa-miR-4747-5p, hsa-miR-4748, hsa-miR-4751, hsa-miR-4753-5p,
hsa-miR-4755-5p, hsa-miR-4756-5p, hsa-miR-4761-5p, hsa-miR-4762-3p, hsa-miR-4762-5p, hsa-miR-4765, hsa-miR-4768-5p, hsa-miR-4770, hsa-miR-4772-3p, hsa-miR-4774-5p, hsa-miR-4779, hsa-miR-4789-3p, hsa-miR-4790-3p, hsa-miR-4790-5p, hsa-miR-4796-3p, hsa-miR-4799-5p, hsa-miR-4803, hsa-miR-484, hsa-miR-486-3p, hsa-miR-488-3p, hsa-miR-490-3p, hsa-miR-490-5p, hsa-miR-495-3p, hsa-miR-497-5p, hsa-miR-498-5p,
hsa-miR-499a-3p, hsa-miR-499b-3p, hsa-miR-5000-3p, hsa-miR-5004-5p, hsa-miR-5006-3p, hsa-miR-500a-5p, hsa-miR-500b-5p, hsa-miR-5010-3p, hsa-miR-5011-5p, hsa-miR-504-5p, hsa-miR-5047, hsa-miR-505-3p, hsa-miR-506-3p, hsa-miR-506-5p, hsa-miR-5087, hsa-miR-5088-3p, hsa-miR-510-3p, hsa-miR-511-3p, hsa-miR-512-5p, hsa-miR-515-5p, hsa-miR-5187-3p, hsa-miR-5189-5p, hsa-miR-518a-3p, hsa-miR-518b, hsa-miR-518c-3p,
hsa-miR-518d-3p, hsa-miR-518f-3p, hsa-miR-5194, hsa-miR-5196-5p, hsa-miR-5197-3p, hsa-miR-519a-3p, hsa-miR-519b-3p, hsa-miR-519c-3p, hsa-miR-519d-3p, hsa-miR-519e-5p, hsa-miR-520a-3p, hsa-miR-520g-3p, hsa-miR-520h, hsa-miR-526b-3p, hsa-miR-526b-5p, hsa-miR-532-3p, hsa-miR-541-3p, hsa-miR-541-5p, hsa-miR-544b, hsa-miR-545-5p, hsa-miR-548a-3p, hsa-miR-548ag, hsa-miR-548ah-5p, hsa-miR-548ai, hsa-miR-548aj-5p,
hsa-miR-548ar-3p, hsa-miR-548aw, hsa-miR-548az-3p, hsa-miR-548az-5p, hsa-miR-548ba, hsa-miR-548c-3p, hsa-miR-548d-3p, hsa-miR-548e-3p, hsa-miR-548f-3p, hsa-miR-548f-5p, hsa-miR-548g-5p, hsa-miR-548l, hsa-miR-548n, hsa-miR-548t-5p, hsa-miR-548u, hsa-miR-548x-5p, hsa-miR-550a-3-5p, hsa-miR-550a-5p, hsa-miR-550b-2-5p, hsa-miR-550b-3p, hsa-miR-551b-5p, hsa-miR-552-3p, hsa-miR-552-5p, hsa-miR-5571-3p, hsa-miR-5571-5p,
hsa-miR-5582-3p, hsa-miR-5582-5p, hsa-miR-5584-5p, hsa-miR-5585-3p, hsa-miR-5586-3p, hsa-miR-559, hsa-miR-5590-3p, hsa-miR-561-3p, hsa-miR-567, hsa-miR-5681a, hsa-miR-5688, hsa-miR-5689, hsa-miR-5692a, hsa-miR-5692b, hsa-miR-5692c, hsa-miR-570-3p, hsa-miR-570-5p, hsa-miR-573, hsa-miR-574-5p, hsa-miR-575, hsa-miR-576-5p, hsa-miR-577, hsa-miR-5787, hsa-miR-580-3p, hsa-miR-582-3p,
hsa-miR-582-5p, hsa-miR-583, hsa-miR-590-5p, hsa-miR-593-3p, hsa-miR-595, hsa-miR-598-3p, hsa-miR-599, hsa-miR-603, hsa-miR-606, hsa-miR-607, hsa-miR-6072, hsa-miR-6079, hsa-miR-6080, hsa-miR-6086, hsa-miR-6088, hsa-miR-610, hsa-miR-612, hsa-miR-6132, hsa-miR-6134, hsa-miR-615-3p, hsa-miR-616-5p, hsa-miR-619-5p, hsa-miR-623, hsa-miR-624-3p, hsa-miR-625-5p,
hsa-miR-630, hsa-miR-637, hsa-miR-638, hsa-miR-644a, hsa-miR-6501-3p, hsa-miR-6506-5p, hsa-miR-6509-5p, hsa-miR-6511a-5p, hsa-miR-6513-3p, hsa-miR-6516-5p, hsa-miR-655-3p, hsa-miR-656-3p, hsa-miR-659-3p, hsa-miR-660-3p, hsa-miR-663a, hsa-miR-670-3p, hsa-miR-6715b-5p, hsa-miR-6722-3p, hsa-miR-6724-5p, hsa-miR-6727-3p, hsa-miR-6730-3p, hsa-miR-6730-5p, hsa-miR-6733-5p, hsa-miR-6734-3p, hsa-miR-6734-5p,
hsa-miR-6736-3p, hsa-miR-6738-5p, hsa-miR-6739-3p, hsa-miR-6739-5p, hsa-miR-6742-3p, hsa-miR-6745, hsa-miR-6747-3p, hsa-miR-6749-3p, hsa-miR-6750-5p, hsa-miR-6754-5p, hsa-miR-6756-3p, hsa-miR-6758-3p, hsa-miR-6758-5p, hsa-miR-676-5p, hsa-miR-6763-5p, hsa-miR-6764-5p, hsa-miR-6768-5p, hsa-miR-6770-5p, hsa-miR-6773-5p, hsa-miR-6777-3p, hsa-miR-6780a-3p, hsa-miR-6783-3p, hsa-miR-6783-5p, hsa-miR-6787-3p, hsa-miR-6791-3p,
hsa-miR-6791-5p, hsa-miR-6792-3p, hsa-miR-6794-3p, hsa-miR-6794-5p, hsa-miR-6795-3p, hsa-miR-6795-5p, hsa-miR-6800-3p, hsa-miR-6800-5p, hsa-miR-6802-3p, hsa-miR-6802-5p, hsa-miR-6806-5p, hsa-miR-6808-5p, hsa-miR-6809-5p, hsa-miR-6816-3p, hsa-miR-6817-3p, hsa-miR-6818-5p, hsa-miR-6822-5p, hsa-miR-6825-5p, hsa-miR-6826-3p, hsa-miR-6829-3p, hsa-miR-6831-5p, hsa-miR-6832-3p, hsa-miR-6832-5p, hsa-miR-6833-3p, hsa-miR-6834-5p,
hsa-miR-6836-5p, hsa-miR-6837-3p, hsa-miR-6838-5p, hsa-miR-6840-3p, hsa-miR-6846-5p, hsa-miR-6848-5p, hsa-miR-6851-5p, hsa-miR-6852-5p, hsa-miR-6856-5p, hsa-miR-6859-5p, hsa-miR-6860, hsa-miR-6867-5p, hsa-miR-6868-3p, hsa-miR-6872-3p, hsa-miR-6873-3p, hsa-miR-6875-3p, hsa-miR-6877-5p, hsa-miR-6878-5p, hsa-miR-6880-5p, hsa-miR-6881-3p, hsa-miR-6885-5p, hsa-miR-6887-3p, hsa-miR-6887-5p, hsa-miR-6888-3p, hsa-miR-6890-3p,
hsa-miR-6891-3p, hsa-miR-6893-5p, hsa-miR-6895-5p, hsa-miR-7-5p, hsa-miR-7106-5p, hsa-miR-7108-5p, hsa-miR-7109-5p, hsa-miR-7110-3p, hsa-miR-7113-5p, hsa-miR-7114-5p, hsa-miR-7151-3p, hsa-miR-7153-5p, hsa-miR-7156-3p, hsa-miR-7156-5p, hsa-miR-7157-5p, hsa-miR-7159-5p, hsa-miR-7160-5p, hsa-miR-7161-5p, hsa-miR-7162-3p, hsa-miR-744-5p, hsa-miR-765, hsa-miR-766-5p, hsa-miR-769-3p, hsa-miR-770-5p, hsa-miR-7845-5p,
hsa-miR-7847-3p, hsa-miR-7849-3p, hsa-miR-7854-3p, hsa-miR-7855-5p, hsa-miR-7975, hsa-miR-7977, hsa-miR-8055, hsa-miR-8062, hsa-miR-8063, hsa-miR-8080, hsa-miR-8083, hsa-miR-8084, hsa-miR-8089, hsa-miR-8485, hsa-miR-875-5p, hsa-miR-877-3p, hsa-miR-877-5p, hsa-miR-885-3p, hsa-miR-885-5p, hsa-miR-888-3p, hsa-miR-891a-3p, hsa-miR-892c-3p, hsa-miR-9-5p, hsa-miR-92a-3p, hsa-miR-92b-3p,
hsa-miR-93-3p, hsa-miR-93-5p, hsa-miR-939-3p, hsa-miR-939-5p, hsa-miR-940, hsa-miR-942-5p, hsa-miR-944, hsa-miR-95-5p, hsa-miR-9500, hsa-miR-98-3p, hsa-miR-98-5p
